Organism: Mus musculus
Source: Alliance of Genome Resources curated wild-type expression
Aspect: anatomical structure

Genes expressed here (27):
- Col6a3 (collagen, type VI, alpha 3): (TS23, RNA in situ) PMID:8806434
- Daam1 (dishevelled associated activator of morphogenesis 1): (TS20, RNA in situ) PMID:15533824
- Dkk1 (dickkopf WNT signaling pathway inhibitor 1): (TS15, RNA in situ) PMID:10495270
- Evx1 (even-skipped homeobox 1): (TS15, RNA in situ) PMID:7579515
- Evx2 (even-skipped homeobox 2): (TS15, RNA in situ) PMID:7579515; (TS19, RNA in situ) PMID:7579515; 1 more
- Fgf10 (fibroblast growth factor 10): (TS19, RNA in situ) PMID:29031500; (TS22, RNA in situ) PMID:29031500; 2 more
- Foxf2 (forkhead box F2): (TS17, RNA in situ) PMID:14745957
- Gdnf (glial cell line derived neurotrophic factor): (TS19, RNA in situ) PMID:8808409
- Hand1 (heart and neural crest derivatives expressed 1): (TS20, knock-in reporter) PMID:20882677
- Hlx (H2.0-like homeobox): (TS22, RNA in situ) PMID:8901056; (TS17, RNA in situ) PMID:8901056; 3 more
- Hoxb7 (homeobox B7): (TS16, RNA in situ) PMID:1983116
- Hoxc8 (homeobox C8): (TS17, immunohistochemistry) PMID:9723177; (TS15, immunohistochemistry) PMID:9723177
- Hoxd1 (homeobox D1): (TS20, RNA in situ) PMID:11731253
- Hoxd13 (homeobox D13): (TS19, RNA in situ) PMID:7579515; (TS15, RNA in situ) PMID:7579515
- Id1 (inhibitor of DNA binding 1, HLH protein): (TS17, RNA in situ) PMID:8922523
- Id3 (inhibitor of DNA binding 3): (TS17, RNA in situ) PMID:8922523
- Kit (Kit proto-oncogene receptor tyrosine kinase): (TS22, immunohistochemistry) PMID:20142273
- Nkx2-3 (NK2 homeobox 3): (TS17, RNA in situ) PMID:9142493; (TS15, RNA in situ) PMID:9142493; 1 more
- Pdgfra (platelet derived growth factor receptor, alpha polypeptide): (TS20, immunohistochemistry) PMID:30323271; (TS19, immunohistochemistry) PMID:30323271; 6 more
- Rarb (retinoic acid receptor, beta): (TS17, RNA in situ) PMID:7720576; (TS16, RNA in situ) PMID:7720576
- Rarg (retinoic acid receptor, gamma): (TS16, RNA in situ) PMID:7720576
- Sema3a (sema domain, immunoglobulin domain (Ig), short basic domain, secreted, (semaphorin) 3A): (TS19, RNA in situ) PMID:17362911
- Sema3f (sema domain, immunoglobulin domain (Ig), short basic domain, secreted, (semaphorin) 3F): (TS19, RNA in situ) PMID:17362911
- Stra6 (stimulated by retinoic acid gene 6): (TS20, RNA in situ) PMID:9203140; (TS19, RNA in situ) PMID:9203140
- Tbx6 (T-box 6): (TS15, RNA in situ) PMID:8954725
- Tcf21 (transcription factor 21): (TS20, RNA in situ) PMID:9545521; (TS21, RNA in situ) PMID:9545521
- Wnt5a (WNT family member 5A): (TS20, RNA in situ) PMID:19100728

Further genes annotated to more specific terms (5):
Bmp4, Cd55b, Esr1, Inhba, Six1

Structure: hindgut mesenchyme
Identifier: EMAPA:16716
Parent terms: is a gut mesenchyme; part of hindgut
Child terms with annotated genes: rectum mesenchyme (9)
